Organism: Homo sapiens
Source: Gene Ontology annotations
Aspect: cellular component
Evidence codes: IBA biological aspect of ancestor; IDA direct assay; IEA electronic annotation; IPI physical interaction; ISS sequence or structural similarity; NAS non-traceable author statement; TAS traceable author statement

Genes annotated directly (60):
- VPS72 (vacuolar protein sorting 72 homolog): part of, NAS PMID:16634648; IDA PMID:27153538
- CENPA (centromere protein A): part of, IDA PMID:27499292; IEA
- ACTR6 (actin related protein 6): part of, NAS PMID:16634648
- MORF4L2 (mortality factor 4 like 2): part of, IDA PMID:27153538; IEA
- MRGBP (MRG domain binding protein): part of, IDA PMID:27153538
- H2AC11 (H2A clustered histone 11): part of, IPI PMID:15951514; IEA; IBA
- H2AB1 (H2A.B variant histone 1): part of, IDA PMID:22795134; IEA; IBA
- MEAF6 (MYST/Esa1 associated factor 6): part of, IDA PMID:27153538
- RUVBL2 (RuvB like AAA ATPase 2): part of, NAS PMID:16634648; IDA PMID:27153538; IEA
- SPHK2 (sphingosine kinase 2): part of, IDA PMID:19729656
- H3Y1 (H3.Y histone 1): part of, IDA PMID:20819935; IDA PMID:27016736; IEA; IBA
- ACTB (actin beta): part of, IDA PMID:27153538
- H3Y2 (H3.Y histone 2): part of, IDA PMID:20819935; IEA; IBA
- H4C1 (H4 clustered histone 1): part of, IDA PMID:14718166; IPI PMID:15951514; IDA PMID:20498094; IPI PMID:20498094; 9 more
- TNP1 (transition protein 1): part of, IDA PMID:12743712; IEA; ISS; IBA
- EPC2 (enhancer of polycomb 2): part of, IDA PMID:27153538
- H2AZ2 (H2A.Z variant histone 2): part of, IPI PMID:24311584; IEA; IBA
- H2BC12 (H2B clustered histone 12): part of, IPI PMID:15951514; IEA; IBA
- TRRAP (transformation/transcription domain associated protein): part of, IDA PMID:27153538
- H2BC15 (H2B clustered histone 15): part of, NAS PMID:9439656; IEA; IBA
- H2BC13 (H2B clustered histone 13): part of, NAS PMID:9439656; IEA; IBA
- KDM1B (lysine demethylase 1B): part of, IDA PMID:23260659
- RUVBL1 (RuvB like AAA ATPase 1): part of, NAS PMID:16634648; IDA PMID:27153538; IEA
- H2BC10 (H2B clustered histone 10): part of, NAS PMID:422550; NAS PMID:9119399; IEA; IBA
- MACROH2A1 (macroH2A.1 histone): part of, NAS PMID:9714746; IEA; IBA
- H2BC11 (H2B clustered histone 11): part of, IPI PMID:15951514; IPI PMID:20498094; IPI PMID:21812398; IPI PMID:24311584; 5 more
- TNP2 (transition protein 2): part of, IEA; ISS; IBA
- H2BC1 (H2B clustered histone 1): part of, IDA PMID:24699735; IEA; ISS; IBA
- EPC1 (enhancer of polycomb 1): part of, IDA PMID:27153538
- GLYR1 (glyoxylate reductase 1 homolog): part of, IDA PMID:23260659
- H2AC25 (H2A clustered histone 25): part of, IDA PMID:22334663; IEA; IBA
- H3C13 (H3 clustered histone 13): part of, IDA PMID:21636898; IDA PMID:25615412; IPI PMID:26694698; IEA; 1 more
- H2AB2 (H2A.B variant histone 2): part of, IDA PMID:22795134; IEA; IBA
- SRCAP (Snf2 related CREBBP activator protein): part of, NAS PMID:16634648
- H3-4 (H3.4 histone, cluster member): part of, IDA PMID:20498094; IPI PMID:20498094; IDA PMID:25615412; IEA; 1 more
- H2BC17 (H2B clustered histone 17): part of, NAS PMID:1768865; IEA; IBA
- H2AP (H2A.P histone): part of, IBA
- H2AC4 (H2A clustered histone 4): part of, IPI PMID:15951514; IPI PMID:20498094; IPI PMID:21812398; IPI PMID:26694698; 3 more
- H3C1 (H3 clustered histone 1): part of, IDA PMID:14718166; IPI PMID:15951514; IDA PMID:20498094; IDA PMID:21636898; 7 more
- H3-3A (H3.3 histone A): part of, IDA PMID:14718166; IDA PMID:19633671; IDA PMID:21636898; IDA PMID:25615412; 2 more
- H1-9P (H1.9 linker histone, pseudogene): part of, IDA PMID:12920187; IEA
- H2BC21 (H2B clustered histone 21): part of, NAS PMID:1469070; IEA; IBA
- H2BC9 (H2B clustered histone 9): part of, NAS PMID:9119399; IEA; IBA
- EP400 (E1A binding protein p400): part of, IDA PMID:27153538
- ING3 (inhibitor of growth family member 3): part of, IDA PMID:27153538
- SLF1 (SMC5/6 complex localization factor 1): part of, ISS; IEA
- H2BW1 (H2B.W histone 1): located in, IDA PMID:16449661 | part of, IEA; IBA
- KAT5 (lysine acetyltransferase 5): part of, IDA PMID:27153538
- H2BC3 (H2B clustered histone 3): part of, NAS PMID:9439656; IEA; IBA
- ZNHIT1 (zinc finger HIT-type containing 1): part of, NAS PMID:16634648
- DMAP1 (DNA methyltransferase 1 associated protein 1): part of, NAS PMID:16634648; IDA PMID:27153538
- MPHOSPH8 (M-phase phosphoprotein 8): part of, IDA PMID:20871592
- MBTD1 (mbt domain containing 1): part of, IDA PMID:27153538
- H2BC14 (H2B clustered histone 14): part of, NAS PMID:9439656; IEA; IBA
- ACTL6A (actin like 6A): part of, NAS PMID:16634648; IDA PMID:27153538
- MORF4L1 (mortality factor 4 like 1): part of, IDA PMID:27153538; IEA
- H2AZ1 (H2A.Z variant histone 1): part of, IPI PMID:24311584; IEA; IBA
- KAT6B (lysine acetyltransferase 6B): part of, NAS PMID:10497217; IEA
- YEATS4 (YEATS domain containing 4): part of, NAS PMID:16634648; IDA PMID:27153538
- BRD8 (bromodomain containing 8): part of, IDA PMID:27153538

Genes annotated directly: part of, IEA; IBA (22):
- H3-5 (H3.5 histone)
- H2BK1 (H2B.K variant histone 1)
- H2BC5 (H2B clustered histone 5)
- H2AJ (H2A.J histone)
- H2AL1Q (H2A.L variant histone 1Q)
- H2BC19P (H2B clustered histone 19, pseudogene)
- H2AC12 (H2A clustered histone 12)
- H2AC7 (H2A clustered histone 7)
- H2AL3 (H2A.L variant histone 3)
- H2BC18 (H2B clustered histone 18)
- H2AC1 (H2A clustered histone 1)
- H2AC20 (H2A clustered histone 20)
- H2BW2 (H2B.W histone 2)
- MACROH2A2 (macroH2A.2 histone)
- H2AC6 (H2A clustered histone 6)
- H2AC14 (H2A clustered histone 14)
- H2BC12L (H2B clustered histone 12 like)
- H2AC21 (H2A clustered histone 21)
- H2BC26 (H2B clustered histone 26)
- H2AC18 (H2A clustered histone 18)
- H2AX (H2A.X variant histone)
- H2BC20P (H2B clustered histone 20, pseudogene)

Genes annotated directly: part of, IEA (16):
H1-0 H1-1 H1-10 H1-2 H1-3 H1-4 H1-5 H1-6 H1-8 H2BN1 H3-7 HP1BP3 IRF4 KAT6A PRM1 SHPRH

GO term: nucleosome
A complex comprised of DNA wound around a multisubunit core and associated proteins, which forms the primary packing unit of DNA into higher order structures.
Identifier: GO:0000786
Parent terms: is a protein-DNA complex; part of chromatin
Child terms with annotated genes: CENP-A containing nucleosome (5)
